Compound: WAY-359112
Species: Homo sapiens
Database: Probes & Drugs

Targets (6):
- HTT (huntingtin): biochemical pActivity 4.95
- KMT2A (lysine methyltransferase 2A): biochemical pActivity 4.6
- RECQL (RecQ like helicase): biochemical pActivity 5.05
- LMNA (lamin A/C): biochemical pActivity 4.65
- MAPT (microtubule associated protein tau): biochemical pActivity 4.9
- MEN1 (menin 1): biochemical pActivity 4.6
